Organism: Schizosaccharomyces pombe
Source: Gene Ontology annotations
Aspect: biological process
Evidence codes: EXP inferred from experiment

Genes annotated directly (1):
- sdh3 (succinate dehydrogenase cytochrome B subunit): involved in, EXP PMID:37164017

GO term: reductive tricarboxylic acid cycle
A pathway leading to the fixation of two molecules of CO2 and the production of one molecule of acetyl-CoA; essentially the oxidative TCA cycle running in reverse. Acetyl-CoA is reductively carboxylated to pyruvate, from which all other central metabolites can be formed. Most of the enzymes of reductive and oxidative TCA cycle are shared, with the exception of three key enzymes that allow the cycle to run in reverse: ATP citrate lyase, 2-oxoglutarate:ferredoxin oxidoreductase, and fumarate reductase. 2-oxoglutarate:ferredoxin oxidoreductase catalyzes the carboxylation of succinyl-CoA to 2-oxoglutarate, ATP citrate lyase the ATP-dependent cleavage of citrate to acetyl-CoA and oxaloacetate, and fumarate reductase the reduction of fumarate forming succinate.
Identifier: GO:0019643
Synonyms: reductive carboxylate cycle; reductive carboxylic acid cycle; reductive citric acid pathway; reductive Kreb's cycle; reductive TCA cycle
Parent terms: is a carbon fixation
